occipital horn syndrome
Rattus norvegicus, Alliance of Genome Resources disease annotations

A metal metabolism disorder characterized by hyperelastic and bruisable skin, hernias, bladder diverticula, hyperextensible joints, varicosities, abnormal copper transport, and multiple skeletal abnormalities that has material basis in X-linked recessive inheritance of mutations in ATP7A on Xq21.1. This disorder is allelic to Menkes disease.

Identifier: DOID:0111272
Synonyms: EDS9; EDS IX; Ehlers-Danlos syndrome, occipital horn type; Ehlers-Danlos syndrome type 9; Ehlers-Danlos syndrome type IX; OHS
Parent terms: is a X-linked recessive disease; is a Ehlers-Danlos syndrome; is a cutis laxa; is a metal metabolism disorder
Evidence codes: IEA electronic annotation

Associated genes (2):
- Atp7a (ATPase copper transporting alpha): implicated via orthology, IEA based on ATP7A (Hsa), CCC2 (Sce)
- Atp7b (ATPase copper transporting beta): implicated via orthology, IEA based on CCC2 (Sce)
